# PD228287

Organism: Homo sapiens
Source: Probes & Drugs

Targets (4):
- RORC (RAR related orphan receptor C): biochemical pActivity 4.75
- ALDH1A1 (aldehyde dehydrogenase 1 family member A1): biochemical pActivity 7.15
- SMN1 (survival of motor neuron 1, telomeric): biochemical pActivity 4.65
- AMPC: biochemical pActivity 4.05
